resistance to chemicals: decreased (benzoic acid)
Nakaseomyces glabratus CBS 138, Candida Genome Database phenotype annotations

Parent terms: is a resistance to chemicals: decreased

Genes whose perturbation gives this phenotype (3):
- DTR1 (Dtr1p): null, homozygous diploid, classical genetics PMID:29184852
- ERG6 (sterol 24-C-methyltransferase): null, haploid, classical genetics, intolerant of weak acids PMID:39452621
- HOG1 (mitogen-activated protein kinase HOG1): null, haploid, classical genetics PMID:30112857
